Organism: Rattus norvegicus
Source: Rat Genome Database disease ontology annotations
Evidence codes: ISO sequence orthology

Genes annotated directly (1):
- Gata4 (GATA binding protein 4): ISO from OMIM; ISO from ClinVar PMID:17576681

Genes annotated directly: ISO from ClinVar (4):
- Creld1 (CRELD disulfide isomerase 1)
- Irx4 (iroquois homeobox 4)
- Bmp7 (bone morphogenetic protein 7)
- Bmp2 (bone morphogenetic protein 2)

Disease: Ventricular Septal Defect 1
Identifier: DOID:9003959
Synonyms: VSD1
Parent terms: is a ventricular septal defect
